optic nerve structural organization
Rattus norvegicus, Gene Ontology annotations

The process that contributes to the act of creating the structural organization of the optic nerve. This process pertains to the physical shaping of a rudimentary structure. The sensory optic nerve originates from the bipolar cells of the retina and conducts visual information to the brainstem. The optic nerve exits the back of the eye in the orbit, enters the optic canal, and enters the central nervous system at the optic chiasm (crossing) where the nerve fibers become the optic tract just prior to entering the hindbrain.

Identifier: GO:0021633
Synonyms: optic nerve structural organisation
Parent terms: is a cranial nerve structural organization; part of optic nerve morphogenesis
Aspect: biological process
Evidence codes: ISO sequence orthology

Genes annotated directly (2):
- Kcna2 (potassium voltage-gated channel subfamily A member 2): acts upstream of or within, ISO
- Pax2 (paired box 2): involved in, ISO
